GO term: negative regulation of glomerular mesangial cell proliferation
Species: Homo sapiens
Database: Gene Ontology annotations
Description: Any process that decreases the frequency, rate or extent of glomerular mesangial cell proliferation.
Identifier: GO:0072125
Parent terms: is a regulation of glomerular mesangial cell proliferation; is a negative regulation of cell proliferation involved in kidney development
Regulates: negatively regulates glomerular mesangial cell proliferation
Child terms with annotated genes: negative regulation of metanephric glomerular mesangial cell proliferation (1)
Aspect: biological process
Evidence codes: IDA direct assay

Genes annotated directly (3):
- MIR125A (microRNA 125a): involved in, IDA PMID:26563755
- BMP4 (bone morphogenetic protein 4): involved in, IDA PMID:17244894
- BMP7 (bone morphogenetic protein 7): involved in, IDA PMID:17244894

Further genes annotated to more specific terms (1):
- WT1 (WT1 transcription factor)
